Cystic Echinocccosis
Homo sapiens, Harmonizome dataset DisGeNET Gene-Disease Associations

Link: https://www.disgenet.org/browser/0/1/0/C4553297
Set type: disease
Association: gene-disease associations curated from genetic association studies
Measurement: genetic association by data aggregation from genome-wide association and other genetic association studies

Genes (24):
- GSTK1 (glutathione S-transferase kappa 1)
- PRSS55 (serine protease 55)
- CRISP2 (cysteine rich secretory protein 2)
- IL4 (interleukin 4)
- MT-CYB (mitochondrially encoded cytochrome b)
- RAD9A (RAD9 checkpoint clamp component A)
- SLCO6A1 (solute carrier organic anion transporter family member 6A1)
- EDNRB (endothelin receptor type B)
- TNF (tumor necrosis factor)
- TLR4 (toll like receptor 4)
- TF (transferrin)
- SPZ1 (spermatogenic leucine zipper 1)
- THBS1 (thrombospondin 1)
- IL17A (interleukin 17A)
- FAM20C (FAM20C golgi associated secretory pathway kinase)
- MT-CO1 (mitochondrially encoded cytochrome c oxidase I)
- KLF4 (KLF transcription factor 4)
- FOXP3 (forkhead box P3)
- IL9 (interleukin 9)
- HBB (hemoglobin subunit beta)
- EPC1 (enhancer of polycomb 1)
- MT-CO2 (mitochondrially encoded cytochrome c oxidase II)
- IFNG (interferon gamma)
- ALB (albumin)
